Transcription factor: ZNF784 (zinc finger protein 784)
Species: Homo sapiens
Database: ChEA3 tissue library, urinary
Content: genes co-expressed with the factor in samples of this tissue

Co-expressed genes (300):
ZNF837, TAF6L, ENKD1, ZNF524, FBXL15, SHARPIN, ZNF358, SELENOO, SLC33A2, GPR137, ANTKMT, MAF1, HACL2, C1orf122, ENDOG, MED16, SLC2A4RG, CHLSN, TMEM187, NEURL2, RFNG, MRPL41, MPND, GPAA1, TSR3,
TMUB1, TRAPPC6A, EEFSEC, NUDT8, ATG4D, C8orf82, FAM234A, C16orf86, ZNF579, RING1, IRF2BP1, POLRMT, ZGPAT, FAM174C, XAB2, BSG, CDIPT, NAGLU, GTPBP6, ECI1, ZNF865, TMED1, INO80B, CCDC106, SLC25A1,
CPTP, MEPCE, ZFPL1, TMEM129, MYPOP, KIAA2013, TPRN, UBXN6, STX10, CISD3, PDF, SDF4, CAMSAP3, NDUFA13, ABHD17A, ECSIT, ZNF580, DPM3, MOSPD3, LMF2, YIPF2, ARAF, NUDT16L1, BTBD2, HEXIM2,
SSNA1, ISOC2, DGCR6L, SIRT6, RNF208, POLR2E, PAOX, CYBA, SART1, TMEM115, FBXW9, TUSC1, PRKCSH, TUT1, OGFR, WDR18, FBXW5, MZT2B, PPP1R16A, ATP5F1D, CYC1, NAT14, COMTD1, SPATA2L, FUZ,
MCAT, FLYWCH2, PEMT, NR2F6, PRR5, NDUFA11, SDR39U1, TCEA2, AC018755.16, WBP1, PTGES2, INTS15, FIZ1, PEX11G, AIP, PTDSS2, NRTN, B3GAT3, DYNC2I2, AGTRAP, FKBP8, GPKOW, AGPAT2, NFKBIL1, MRPL2,
TMEM161A, ZBTB22, DPP7, DNPH1, HSPBP1, NDUFS8, ANKRD24, AKT1S1, GPS1, MRPL43, GALK1, JOSD2, ZNF787, ARSA, GAMT, ZER1, ABHD16B, BOLA1, PNMA6A, GAA, ABHD8, RFXANK, ZNHIT2, MVB12A, NDUFB7,
GPX4, REXO1, SDHAF1, TMEM203, LONP1, RASSF7, MAP2K2, RABAC1, LRRC73, PHETA1, ABCD1, THAP4, REPIN1, VPS37C, G6PC3, FZR1, PXMP2, BAD, HINT2, NELFB, MACROD1, BORCS8-MEF2B, PIGQ, YIF1A, AURKAIP1,
NOXA1, REEP6, CCDC61, RAB40C, ALG12, ALKBH7, GLI4, KLF16, SLC25A6, FBXL9P, GPANK1, DOHH, NAPA, LDOC1, SPSB3, ADCK5, PRDX2, LIME1, HSF1, ACOT8, TMEM9, HMG20B, SPHK2, METTL26, STK11,
RP4-583P15.15, OXLD1, PRKAR1B, UCK1, DDT, VPS28, TECR, AGPAT1, CSNK1G2, FDX2, CHID1, B9D1, PRADC1, CCS, EVI5L, PCSK4, MRPL38, ZFYVE19, CPLANE2, TSC22D4, GCAT, TMEM160, PIK3R2, DNAJC30, NDUFS6,
FRAT1, RNF187, SLC38A10, UQCR11, VEGFB, MLST8, RPP25L, TMEM259, USF2, HDHD3, GET4, TUBGCP2, LHPP, METRN, C19orf73, URAHP, RHOT2, NUDT18, TAB1, MRPS18A, OGFOD3, LAMTOR4, RUSF1, GCDH, PHPT1,
KPTN, PQBP1, ARF5, BRAT1, CHMP1A, DNAJC4, CCDC22, ADAT3, GRINA, ZNF775, GNA11, DGCR2, WBP2, TEKTIP1, MRPL54, FUOM, MAP3K11, NAXE, SDSL, CLPP, CASKIN2, PAK4, CLPTM1, DDX54, DHPS,
OTUD5, TOR2A, TST, POLR2I, AMDHD2, MICOS13, NAPRT, GCHFR, EIF3G, AK8, TRIR, RTL8C, CLCN7, MED25, PCYT2, TLE5, DPM2, PEX10, MLLT1, MOGS, BORCS6, RHBDD2, TMEM175, NDUFV1, CUTA
